metabolic syndrome
Homo sapiens, GenCC gene-disease validity submissions

Identifier: MONDO:0004955

Genes (2):
- GATA4 (GATA binding protein 4): strong (autosomal dominant, Genomics England PanelApp)
- GATA6 (GATA binding protein 6): strong (autosomal dominant, Genomics England PanelApp)
